Disease: glucose transporter type 1 deficiency syndrome 2
Species: Rattus norvegicus
Database: Alliance of Genome Resources disease annotations
Description: A dystonia characterized by paroxysmal exercise-induced dyskinesia involving transient abnormal involuntary movements in the exercised limbs that has material basis in heterozygous mutation in the SLC2A1 gene on chromosome 1p34.
Identifier: DOID:0090045
Synonyms: childhood-onset GLUT1 deficiency syndrome 2; dystonia 18; DYT18; GLUT1 deficiency syndrome 2; GLUT1DS2; PAROXYSMAL EXERCISE-INDUCED DYSKINESIA WITH OR WITHOUT EPILEPSY AND/OR HEMOLYTIC ANEMIA
Parent terms: is a autosomal dominant disease; is a glucose transporter type 1 deficiency syndrome; is a dystonia
Evidence codes: IEA electronic annotation

Associated genes (1):
- Slc2a1 (solute carrier family 2 member 1): implicated via orthology, IEA based on SLC2A1 (Hsa)
